Organism: Homo sapiens
Source: MSigDB 2026.2.Hs, miRDB microRNA targets

Members (6):
BDNF, MID1IP1, NDRG4, COXFA4, HOXA9, POLR3F

Set: MIR147B_3P
Genes predicted to be targets of miRBase v22 microRNA hsa-miR-147b-3p in miRDB v6.0 with MirTarget v4 prediction scores > 80 (high confidence targets).
Publication: PMID 31504780
